Organism: Mus musculus
Source: MSigDB 2026.2.Mm, Mammalian Phenotype Ontology

Members (12):
Ank1, Il2, Kit, Kitl, Kmt2e, Pbx1, Prkaa1, Rb1, Slc4a1, Spta1, Sptb, Ttc7

Gene set: MP_LOW_MEAN_ERYTHROCYTE_CELL_NUMBER
less than average numbers of red blood cells
Exact source: MP:0002594
